PPA2
Homo sapiens, Harmonizome dataset Pathway Commons Protein-Protein Interactions

pyrophosphatase (inorganic) 2. The protein encoded by this gene is localized to the mitochondrion, is highly similar to members of the inorganic pyrophosphatase (PPase) family, and contains the signature sequence essential for the catalytic activity of PPase. PPases catalyze the hydrolysis of pyrophosphate to inorganic phosphate, which is important for the phosphate metabolism of cells. Alternate transcriptional splice variants, encoding different isoforms, have been characterized. [provided by RefSeq, Jul 2008] (NCBI Entrez Gene Database, 27068)

Link: http://www.ncbi.nlm.nih.gov/gene/27068
Set type: interacting protein
Association: protein-protein associations from low-throughput or high-throughput protein-protein interaction data
Measurement: association by data aggregation

Genes (648):
AARS1, ABCA1, ABCA9, ABCB1, ABCD1, ABRA, ACACA, ACACB, ACLY, ACOT8, ACTC1, ACTG1, ACTG2, ACTN1, ACTN2, ACTN3, ACTN4, ADAMTS20, ADK, ADNP, AFG3L2, AGK, AGPAT1, AGPAT5, AHCY,
AHNAK, AHNAK2, AIFM2, AIMP1, AJAP1, ALAD, ALDH18A1, ALDH1L2, ALDH2, ALPK3, ANLN, AP1B1, AP2B1, AP3B1, AP4B1, APEH, ARFGAP1, ARG1, ARHGAP4, ARHGEF2, ARHGEF7, ARID4B, ARID5B, ATAD1, ATAD3A,
ATAD3C, ATG7, ATL3, ATM, ATP1A1, ATP1A2, ATP1A3, ATP1A4, ATP2A1, ATP2A2, ATP2A3, ATP2B1, ATP2B2, ATP2B3, ATP2B4, ATP4A, ATP5F1B, ATP5F1C, ATP5PO, ATP6V1A, ATP6V1B2, ATP6V1D, ATP6V1H, ATXN10, BABAM2,
BAG3, BAG6, BAHCC1, BICRA, BPTF, BRD10, BRWD1, BUB1, BUB3, BZW2, C4A, CACNA1G, CALCOCO2, CALD1, CAMK2D, CAND1, CANX, CAP1, CAPN2, CAPZA1, CARD9, CARS1, CAT, CAVIN3, CBFB,
CCM2L, CCT2, CCT3, CCT5, CCT6A, CCT7, CCT8, CDC26, CDC37, CDC42EP1, CDK5RAP2, CDV3, CENPV, CEP170, CEP55, CFAP91, CFL1, CHAF1B, CHI3L1, CKAP4, CLEC11A, CLGN, CLSTN1, CLTC, CNOT10,
CNOT11, CNOT3, CNOT4, CNTN5, COLGALT1, COPA, COPB1, COPB2, COPE, COPG1, COPG2, CORO7, CPSF2, CPSF6, CPT1A, CROCC, CSDE1, CSE1L, CSF1, CSMD2, CSTF3, CTBP1, CTPS1, CTPS2, CTR9,
CUL4A, CUL4B, CYBA, CYFIP1, CYFIP2, CYP2U1, CYRIA, CYRIB, DACT1, DARS1, DCTN2, DDB1, DDOST, DDX24, DDX47, DDX51, DENND3, DENND6B, DHCR24, DHCR7, DHX15, DHX58, DHX9, DIP2B, DIRAS2,
DLST, DNAH8, DNAJA1, DNAJA2, DNAJB12, DNAJC9, DNM1, DNM1L, DNM2, DNM3, DOCK8, DPM1, DPYSL2, DUSP15, DYNC1I2, DYNC1LI1, DYNC1LI2, DYNLRB1, EEF1D, EEF1G, EEF2, EFTUD2, EHHADH, EIF3B, EIF3D,
EIF3F, EIF3H, EIF4A1, EIF4A2, EIF4G1, EIF4G3, ELFN1, ELMO2, EP400, EPC1, ERBIN, ERGIC3, ERLIN1, ERLIN2, ERP44, ESYT1, ESYT2, ETV3, ETV6, EXOC5, EXOSC1, FAF2, FAM117B, FANCM, FAR1,
FASN, FASTKD1, FDFT1, FERMT3, FKBP8, FLNA, FN1, FOSL2, FOXC2, FRMD6, FRMPD4, FZD10, FZR1, GABRR1, GALK1, GARS1, GART, GEMIN5, GFPT1, GFPT2, GMPS, GNA12, GNA13, GNAI2, GNAI3,
GNAL, GNAO1, GNAS, GNAT3, GPR158, GRK2, GRK3, GSK3B, GTF3C4, H1-1, H2AC4, H2AZ1, H2BC14, H3-3A, HADHA, HADHB, HARS1, HAT1, HCFC2, HEATR3, HIRA, HK1, HNRNPC, HNRNPD, HNRNPH1,
HNRNPM, HNRNPR, HOXA10, HOXB5, HSD17B4, HSP90AA1, HSP90AA2P, HSP90AA4P, HSP90AB1, HSP90AB2P, HSP90AB4P, HSP90B1, HSPA9, HSPB1, HSPD1, HTT, IARS1, IDH1, IDH2, IGF2BP2, IKBIP, IKBKB, IKBKG, IL16, IL1B,
ILKAP, IMMT, IMPDH2, INSM1, IPO5, IPO7, IPO8, IPO9, ITGAL, ITGB2, JUN, KALRN, KANK2, KARS1, KCNG3, KCTD12, KHSRP, KIAA0319, KIF12, KIF20B, KIF5A, KIF5B, KIF5C, KLC1, KLF10,
KMT2A, KPNB1, KTN1, LANCL1, LARS1, LBX2, LCN12, LCP1, LGALS1, LGALS7B, LIMS1, LMAN2, LOX, LPCAT1, LPCAT2, LRP1B, LRPPRC, LRRC8C, LUZP1, M6PR, MAGEB10, MAGI1, MAP1A, MAP3K1, MAP3K5,
MAP3K7, MAP7D1, MAPK1, MARS1, MAST4, MATN4, MAX, MCF2L2, MCM2, MCM4, MCM6, MCTP2, MED12L, MFHAS1, MIB1, MIDEAS, MOGS, MRGBP, MRPL14, MRTFA, MSH2, MTA2, MTRF1, MUC3A, MUC5AC,
MYC, MYH9, MYO18A, MYO1D, MYO1E, MYO1F, NAIP, NAV3, NCAPG, NCKAP1L, NCOR1, NCOR2, NCSTN, NDUFS1, NEDD8, NEK9, NFIL3, NIBAN1, NOMO1, NOMO2, NONO, NPC1L1, NPR1, NPTX2, NRDC,
NSF, NUCLEOLIN, NUP98, OBSCN, OGDH, OGDHL, OLA1, OPHN1, OPLAH, OTUD4, OTULINL, PABPC1, PABPC3, PABPC4, PADI2, PAICS, PALD1, PCBP1, PCBP2, PDCD6IP, PDHA1, PDHA2, PDHB, PDIA6, PDLIM4,
PDS5B, PFDN2, PFKL, PFKP, PGD, PHF20, PHF6, PHGDH, PITX2, PKM, PLA2G4A, PLAA, PLEKHH1, PLIN3, PLOD1, PLOD2, PLS1, PLS3, PML, POLD1, POLG, POLR3A, POP4, PPIP5K2, PPP1CA,
PPP1CB, PPP1CC, PPP2CB, PPP2R2A, PPP2R3B, PPT1, PREX2, PRG4, PRKACA, PRKACB, PRKAG1, PRKAR1B, PRKCD, PRKDC, PRMT1, PRMT5, PRR11, PRR4, PRRC2A, PSMA3, PSMC1, PSMC3, PSMC4, PSMC5, PSMC6,
PSMD1, PSMD11, PSMD12, PSMD13, PSMD14, PSMD2, PSMD3, PSMD6, PSMD7, PTBP1, PTK2B, QARS, QPCTL, RAB11FIP5, RAD50, RAG1, RALGAPA1, RARS1, RBBP4, RBFA, RBFOX2, RBM10, RBM39, RFX7, RIMS2,
RNH1, RNPEP, RPL26L1, RPLP0, RPP30, RPRD2, RPS16, RPS2, RPS21, RPS27L, RPS6KA1, RPS6KA2, RPS6KA3, RRM1, RRP1B, RUNX1, RUNX2, SACS, SAMD9L, SART3, SBNO2, SCAMP3, SCCPDH, SCFD2, SCYL1,
SDF4, SDHA, SEC11C, SEC23B, SEC63, SERPINB8, SERPINH1, SETX, SF3A1, SFXN3, SGO2, SH3BP1, SH3RF1, SHANK2, SHE, SIPA1L3, SLC1A5, SLC25A10, SLC25A12, SLC25A13, SLC25A24, SLC3A2, SLC7A5, SMARCA5, SMARCB1,
SMC6, SMTN, SMYD4, SNRPD2, SNRPF, SNX19, SPATA31H1, SQOR, SRPRA, ST6GALNAC6, STAT3, STXBP2, SUCLG1, SUCLG2, SUMO2, SUN2, SURF4, SYNCRIP, SYNE1, TAF2, TARS1, TBL2, TDG, TECR, TENM2,
TEX2, TIMM50, TMEM131L, TMPO, TMPRSS11A, TNFRSF18, TNPO1, TNPO2, TNR, TNS2, TPH1, TPP1, TRABD2A, TRAK1, TRAP1, TRIM28, TRIP13, TRPM1, TRRAP, TUBA4A, TUBAL3, TUBB1, TUBB3, TUBB4A, TUBB6,
TUBB8, TUFM, TXN, UBA1, UBA52, UBA7, UBC, UBE3C, UBTF, UQCRC2, UQCRFS1, USP10, USP15, USP36, USP48, VARS1, VCP, VDAC2, VKORC1, VPS35, WASHC5, WDFY3, WDR77, WIPF1, XKRX,
XPO1, XPO4, XPO7, XPOT, XRCC4, XRCC5, XRCC6, XYLT1, YAF2, ZBTB18, ZBTB40, ZC3H18, ZC3H7B, ZFHX3, ZMPSTE24, ZNF106, ZNF354B, ZNF541, ZNF586, ZNF703, ZNF740, ZWILCH, ZZEF1
